Organism: Rattus norvegicus
Source: Gene Ontology annotations
Aspect: biological process
Evidence codes: IEA electronic annotation; ISO sequence orthology; ISS sequence or structural similarity

Genes annotated directly (4):
- Errfi1 (ERBB receptor feedback inhibitor 1): involved in, ISS; IEA; ISO
- Foxj1 (forkhead box J1): involved in, ISO
- Pkd1 (polycystin 1, transient receptor potential channel interacting): involved in, IEA; ISO
- Rcn3 (reticulocalbin 3): involved in, ISS; IEA; ISO

Genes annotated directly: acts upstream of or within, ISO (5):
Shh, Hmga2, Creb1, Fgf10, Wnt7b

Further genes annotated to more specific terms (37):
Adamtsl2, Agr2, Aimp2, Ascl1, Bmp4, Cmtm6, Col6a1, Fgfr3, Fgfr4, Fndc3b, Fosl2, Foxa1, Foxa2, Foxp1, Foxp4, Gata6, Grhl2, Hoxa5, Igf1, Klf2, Lta4h, Map2k1, Map2k2, Ncor2, Nfib,
Nkx2-1, Rbbp9, Rbpj, Sav1, Sox9, Spdef, Stra6, Thra, Thrb, Tmem38b, Wfdc2, Yap1

GO term: lung epithelium development
The biological process whose specific outcome is the progression of the lung epithelium from an initial condition to its mature state. This process begins with the formation of lung epithelium and ends with the mature structure. The lung epithelium is the specialized epithelium that lines the inside of the lung.
Identifier: GO:0060428
Synonyms: pulmonary epithelium development
Parent terms: is a epithelium development; part of lung development
Child terms with annotated genes: lobar bronchus epithelium development (5); lung epithelial cell differentiation (31); epithelial cell proliferation involved in lung morphogenesis (3); alveolar primary septum development (1); alveolar secondary septum development (4)
